TG(24:1(15Z)/18:1(9Z)/20:5(5Z,8Z,11Z,14Z,17Z))
Homo sapiens, Harmonizome dataset HMDB Metabolites of Enzymes

Link: http://www.hmdb.ca/metabolites/HMDB52089
Set type: metabolite
Association: protein-metabolite associations by manual literature curation
Measurement: association by literature curation

Genes (34):
PNLIP, PNLIPRP2, APOE, LIPF, MOGAT3, P4HB, MTTP, CES1, APOA1, CETP, LPL, PNLIPRP1, LIPA, CPT1B, CPT1A, CD36, APOC3, MOGAT2, APOA5, CPT2, APOA4, CEL, PLB1, DGAT2, DGAT1,
PNPLA4, LIPG, LIPC, MOGAT1, APOB, LIPE, PNPLA3, MGLL, SLC27A1
